19861896-Table3
Homo sapiens, Harmonizome dataset GeneSigDB Published Gene Signatures

Study: PMID:19861896
Link: http://genesigdb.org/genesigdb/signaturedetail.jsp?signatureId=19861896-Table3
Set type: PubMedID
Association: gene-PubMedID associations by PubMedID of publication reporting gene signature
Measurement: association by data aggregation

Genes (10):
- ADIRF (adipogenesis regulatory factor)
- CA2 (carbonic anhydrase 2)
- DSP (desmoplakin)
- GFAP (glial fibrillary acidic protein)
- GPM6B (glycoprotein M6B)
- MT3 (metallothionein 3)
- OGN (osteoglycin)
- PRELP (proline and arginine rich end leucine rich repeat protein)
- PTPRZ1 (protein tyrosine phosphatase receptor type Z1)
- TUBB (tubulin beta class I)
